Canavan disease
Homo sapiens, DISEASES (Jensen lab), knowledge channel; confidence from 1 to 5

A leukodystrophy characterized by onset in early infancy, atonia of neck muscles, hypotonia, hyperextension of legs and flexion of arms, blindness, severe mental defect, megalocephaly, and death by 18 months on the average that has material basis in homozygous or compound heterozygous mutation in ASPA gene encoding aspartoacylase on chromosome 17p13.

Identifier: DOID:3613
Synonyms: ACY2 deficiency; Aminoacylase 2 Deficiency; ASPA Deficiency; Aspartoacylase Deficiency; Aspartoacylase Deficiency Disease; ASP Deficiency
Parent terms: is a autosomal recessive disease; is a leukodystrophy; is a Nervous System Heredodegenerative Disorders

Genes annotated directly (1):
- ASPA (aspartoacylase): confidence 5, MedlinePlus
